# MAFK (MAF bZIP transcription factor K)

Organism: Homo sapiens
Source: ChEA3 tissue library, lung
Content: genes co-expressed with the factor in samples of this tissue

Co-expressed genes (300):
TEKTIP1 ULK1 HCN2 MFSD12 FSTL3 CH507-42P11.8 SCARB1 USH1C TM4SF20 GGT1 MISP PLCD3 TSKU VTN RP11-35N6.6 C11orf86 KIFC3 FSCN2 GRAMD1A F7 BIRC7 RTN4RL2 SRC F13B BCAN
BAAT HAVCR1 CDR2L SLC7A5 IGF1R SNORC TNFAIP1 SLC45A4 UGT1A6 GUCA2B KCTD15 EFNA2 ATP2A2 AL135787.1 HSPB1 PDXK TMEM184A LAMA5 MAP3K10 CSGALNACT1 TAFA5 ACTN4 TRIM31 CMIP PCDHA12
UBALD1 MMP24 HEXIM1 GLIS2 SRXN1 SCAF1 SMOC1 SLC5A11 CPS1 ANO3 GPX2 ART1 NHERF4 SLC26A1 PRMT2IP MAP7 CARD14 SLC4A2 RP11-496I2.5 GLTPD2 RUSC2 ALPI PHETA1 FA2H HNF4A
MEGF8 OR2I1 CHST13 CIDEC CD99L2 ERF POLRMT AGRN CRYBG2 RHCG DOK4 CDH19 CEP170B ARSL SPATA20 C2orf72 HKDC1 BCL9L DACT2 RP5-862P8.2 FLNB ANXA4 IQSEC2 SEMA4G GJD3
AIFM2 SLC23A1 G6PD KIAA0319 HHIPL2 PDZK1 CPLX2 GLP2R NIPA1 RARB KRT8 PDE8A RHPN2 ENTPD2 PTPRH SLC16A4 ESRRA SLC22A5 PGD ABTB2 LHX8 ZNF598 YWHAG PITPNM1 HPD
NEFL TFE3 NKAIN4 PAK4 TLNRD1 GPR20 RSPO3 NCOR2 KRT18 NR0B1 CD151 INTS1 HNF1A MAFG RAB15 PPP2R2C SLC23A2 EPS8L2 PFKP RHOV ABCB6 LRFN4 INF2 IER5L SLC16A5
MYO1E GGT8P TRIM16 CDH17 TNFRSF10B CAPN15 AKR1B10 PCNX3 ASIC3 TBXT CENPB SIPA1L3 COL4A4 GLDC SLC51B MYRF TKT MGAT4B PDE3A LIF MRTFA FXYD2 SPDYE14 RAB11FIP3 GUCA2A
TMPRSS9 PVR CUEDC1 FYTTD1P1 PRR15 RP11-757O6.6 NPAS2 PIEZO1 IL18 RAB35 OLFML2A SLC3A2 ANKRD52 CLCN7 FLNA LGR4 GCNT3 SHTN1 ATXN7L3 RP11-5A19.5 KMT2B MIDN MID1 BAIAP2L2 AP2A2
WNT10B CDC42BPB PELP1 AKR1C3 AXIN1 LONP1 DGKD LTBR RP11-757F18.3 PYGB DAPK1 ARFGAP1 SDSL PDLIM5 GABRB3 FBXO17 PRAG1 GDA RUSF1 HSF4 DUSP4 CIC ENTPD6 CSRP1 FGFR4
CPEB2 MLXIP HTR1D GPT CA12 SLC7A11 DPY19L1 HSPG2 C3orf49 CLUH EPB41L1 DCLK2 ZNF787 GLIS3 PON2 PCDHA11 OSGIN1 SIX5 SLC38A10 WWC1 ZNF865 ZBTB7B PC SNX33 PRR12
PTGR1 TBX18 ABCC1 CNOT12 UGDH SAMD4B SYMPK ARHGEF18 FADS2B MTCL1 NPEPL1 RBCK1 ADRA2C MUC13 SLC46A1 RNF103 SQSTM1 AC000095.9 LMTK3 SOX12 PPP1R26 NPDC1 ZNF592 AC007326.9 RFK
TNFRSF1A ABCC3 TRIM16L PKP3 RABL6 GSR SLC22A3 AMIGO2 AC005559.3 GIPC1 SACK1G IDH1 WDR72 SGK2 KRT80 ANAPC2 HOXA13 SBNO2 GPRIN2 MYOF PKDCC AGFG1 CDC42EP4 SYNPO OR1F1
